microRNA: rno-miR-431
Species: Rattus norvegicus
Database: miRDB v6.0
Method: targets predicted by MirTarget, scored from 50 to 100; a score above 80 is most likely real

Predicted targets, score 80 to 90 (22):
Igsf3, Fancl, Pdia6l1, Tmem25, Atf7ip2, Camta1, Vps39, C16h8orf48, Dcaf17, Josd1, Guca2b, Celsr2, Selenot, Mical1, Syt4, Opn3, Zfp672, Bpnt1, Nhlh2, Ralgapb, C8b, Klf15

Predicted targets, score 90 to 100 (11):
- Daam1 (dishevelled associated activator of morphogenesis 1)
- Foxj3 (forkhead box J3)
- Il36b (interleukin 36, beta)
- Mrpl34 (mitochondrial ribosomal protein L34)
- Pitpna (phosphatidylinositol transfer protein, alpha)
- Rnls (renalase, FAD-dependent amine oxidase)
- Synm (synemin)
- Ube2d1 (ubiquitin-conjugating enzyme E2D 1)
- Wdr55 (WD repeat domain 55)
- Ylpm1 (YLP motif containing 1)
- Zfp644 (zinc finger protein 644)

Transcript models since retired from RefSeq, score 80 or more (2):
- NM_001025724
- NM_001105894
